Organism: Homo sapiens
Source: miEAA, NPInter mature

microRNAs (27):
- hsa-miR-138-2-3p
- hsa-miR-92a-2-5p
- hsa-miR-122-3p
- hsa-miR-140-3p
- hsa-miR-4317
- hsa-miR-16-1-3p
- hsa-miR-424-3p
- hsa-miR-330-3p
- hsa-miR-103a-2-5p
- hsa-miR-107
- hsa-miR-1287-5p
- hsa-miR-762
- hsa-miR-185-3p
- hsa-miR-616-3p
- hsa-miR-4325
- hsa-miR-6838-5p
- hsa-miR-15b-3p
- hsa-miR-195-3p
- hsa-miR-497-3p
- hsa-miR-591
- hsa-miR-15a-3p
- hsa-miR-504-5p
- hsa-miR-1234-3p
- hsa-miR-3151-5p
- hsa-miR-1285-3p
- hsa-miR-423-3p
- hsa-miR-4310

microRNA set: SH3GL2
